viral pneumonia
Homo sapiens, Rat Genome Database disease ontology annotations

A pneumonia described as an inflammatory illness of the lung commonly caused by viruses such as influenza virus, parainfluenza, adenovirus, rhinovirus, herpes simplex virus, respiratory syncytial virus, hantavirus, and cytomegalovirus.

Identifier: DOID:10533
Synonyms: viral pneumonias
Parent terms: is a pneumonia; is a viral infectious disease
Evidence codes: EXP inferred from experiment; HEP high-throughput expression pattern; IAGP association of genotype and phenotype; IEP expression pattern; ISO sequence orthology

Genes annotated directly (27):
- IL4R (interleukin 4 receptor): HEP PMID:32407669
- TLR9 (toll like receptor 9): IAGP PMID:19539691
- IL17RA (interleukin 17 receptor A): HEP PMID:32407669
- IL1B (interleukin 1 beta): HEP PMID:32407669
- CCL3 (C-C motif chemokine ligand 3): HEP PMID:32407669
- CXCL16 (C-X-C motif chemokine ligand 16): HEP PMID:32407669
- HMOX1 (heme oxygenase 1): ISO PMID:8843786
- GSTK1 (glutathione S-transferase kappa 1): ISO PMID:22355371
- CCL4 (C-C motif chemokine ligand 4): HEP PMID:32407669; IEP PMID:20957032
- IL10 (interleukin 10): treatment, ISO PMID:25219125
- TNF (tumor necrosis factor): treatment, ISO PMID:25219125
- IFNAR1 (interferon alpha and beta receptor subunit 1): ISO PMID:21383977 | disease progression, ISO PMID:21383977
- FGF10 (fibroblast growth factor 10): ISO PMID:27322618 | treatment, ISO PMID:27322618
- FGFR2 (fibroblast growth factor receptor 2): ISO PMID:27322618
- CD68 (CD68 molecule): ISO PMID:12581500
- CXCL2 (C-X-C motif chemokine ligand 2): ISO PMID:19671179
- CCR1 (C-C motif chemokine receptor 1): ISO PMID:15254170
- IL15 (interleukin 15): ISO PMID:20335267
- CXCL8 (C-X-C motif chemokine ligand 8): HEP PMID:32407669
- CCL11 (C-C motif chemokine ligand 11): IEP PMID:20644177
- CXCL10 (C-X-C motif chemokine ligand 10): ISO PMID:17655904
- ACE (angiotensin I converting enzyme): EXP from CTD PMID:15381116
- CCL2 (C-C motif chemokine ligand 2): ISO PMID:19617401
- MIF (macrophage migration inhibitory factor): ISO PMID:19941385
- CXCL1 (C-X-C motif chemokine ligand 1): ISO PMID:19671179
- IL1RN (interleukin 1 receptor antagonist): HEP PMID:32407669
- CXCL9 (C-X-C motif chemokine ligand 9): ISO PMID:17655904
